Organism: Xenopus laevis
Source: Gene Ontology annotations
Aspect: biological process
Evidence codes: IEA electronic annotation; ISS sequence or structural similarity

Genes annotated directly (6):
- rnf168.S (ring finger protein 168, E3 ubiquitin protein ligase S homeolog): acts upstream of or within, IEA
- dhx9.L (DEAH-box helicase 9 L homeolog): acts upstream of or within, ISS
- brcc3.L (BRCA1/BRCA2-containing complex subunit 3 L homeolog): acts upstream of or within, ISS
- babam1.L (BRISC and BRCA1 A complex member 1 L homeolog): acts upstream of or within, IEA; ISS
- abraxas1.S (abraxas 1, BRCA1 A complex subunit S homeolog): acts upstream of or within, ISS
- actl6a.S (actin like 6A S homeolog): acts upstream of or within, IEA

Genes annotated directly: acts upstream of or within, ISS; IEA (4):
- babam2.L (BRISC and BRCA1 A complex member 2 L homeolog)
- rnf168.L (ring finger protein 168, E3 ubiquitin protein ligase L homeolog)
- rnf8.L (ring finger protein 8, E3 ubiquitin protein ligase L homeolog)
- rnf8.S (ring finger protein 8, E3 ubiquitin protein ligase S homeolog)

Further genes annotated to more specific terms (11):
kmt5b.S, prmt1.S, parp1.L, hdgfl2.L, rnf126.L, kmt5b.L, skp2.L, rnf126.S, slf1.L, kmt5c.L, prmt1.L

GO term: positive regulation of DNA repair
Any process that activates or increases the frequency, rate or extent of DNA repair.
Identifier: GO:0045739
Synonyms: up regulation of DNA repair; up-regulation of DNA repair; upregulation of DNA repair
Parent terms: is a regulation of DNA repair; is a positive regulation of response to stimulus; is a positive regulation of DNA metabolic process
Regulates: positively regulates DNA repair
Child terms with annotated genes: positive regulation of double-strand break repair (13)
